cellular response to peptide
Homo sapiens, miEAA, miRPathDB GO Biological process mature

microRNAs (43):
- hsa-miR-422a
- hsa-miR-429
- hsa-miR-1181
- hsa-miR-125b-1-3p
- hsa-miR-139-5p
- hsa-miR-145-5p
- hsa-miR-196b-3p
- hsa-miR-33b-5p
- hsa-miR-4791
- hsa-miR-128-3p
- hsa-miR-93-5p
- hsa-miR-124-3p
- hsa-miR-148a-3p
- hsa-let-7f-2-3p
- hsa-miR-9-5p
- hsa-miR-155-5p
- hsa-miR-625-3p
- hsa-miR-29b-3p
- hsa-miR-22-3p
- hsa-miR-138-5p
- hsa-miR-200a-3p
- hsa-miR-33a-5p
- hsa-miR-133b
- hsa-miR-182-5p
- hsa-miR-130a-3p
- hsa-miR-26a-5p
- hsa-miR-29a-3p
- hsa-miR-125a-5p
- hsa-miR-126-3p
- hsa-miR-135a-5p
- hsa-miR-29c-3p
- hsa-miR-200c-3p
- hsa-miR-339-3p
- hsa-miR-3177-3p
- hsa-miR-34a-5p
- hsa-miR-106a-5p
- hsa-miR-96-5p
- hsa-miR-133a-3p
- hsa-miR-25-3p
- hsa-miR-223-3p
- hsa-miR-200b-3p
- hsa-miR-21-5p
- hsa-miR-206
